RTCA
Homo sapiens, Harmonizome dataset Pathway Commons Protein-Protein Interactions

RNA 3'-terminal phosphate cyclase. This gene encodes a member of the RNA 3'-phosphate cyclase family. The encoded protein plays a role in RNA metabolism by catalyzing the ATP-dependent conversion of the 3'-phosphate of RNA substrates to a 2',3'-cyclic phosphodiester. Alternatively spliced transcript variants encoding multiple isoforms have been observed for this gene. [provided by RefSeq, Feb 2012] (NCBI Entrez Gene Database, 8634)

Link: http://www.ncbi.nlm.nih.gov/gene/8634
Set type: interacting protein
Association: protein-protein associations from low-throughput or high-throughput protein-protein interaction data
Measurement: association by data aggregation

Genes (643):
GTF3C1 SLTM GTPBP4 QARS FASTKD2 LIN28B PCBP1 CCDC86 LARP4 SRPRB ZRANB2 DDX39B HSCB CSNK1A1 ILF3 IGKV4-1 SF3B1 HNRNPH1 DECR2 RPA3 PUS7 PPP1CA ATP5PD PKP3 TARS2
DHRS2 POLR1C SNU13 NOP56 LYZ TAF1 UTP3 HNRNPL HSPA1B PRPF19 LSM3 MPG CTNND1 DNAH1 U2AF2 SRSF5 RPL21 MRPS27 KPNB1 RPP30 HACD3 MARS1 MRPS2 RPL26 EIF3K
DDX42 AGBL1 U2AF1 ASCC3 GTF2B LSM4 LSM7 MRPS34 SMURF2 RPS18 HSPA9 NOP16 NUCLEOLIN POP1 RBM39 RBM42 GRB7 RBM10 EIF3F TRMT2A ZC3HAV1 DDX18 ZC3H11A MOGS NSUN2
MYH9 CCT7 EIF3H LSM6 NAT10 MICU1 RPL27A HNRNPM CAPRIN1 CAND1 RPL5 DCXR LSM14B RPS2 SNRPE SOX15 CSTF1 NME2 ATP5F1C ABCF1 METTL1 THBS1 CPSF7 PAIP1 SF3B5
RPS14 A1CF MRPL22 CCT4 DDX23 EIF2AK2 NELFE POLR1A PABPC1 FHOD1 LUC7L2 TPM4 CCT6A DDX5 DARS1 TSR1 DIS3 NOA1 RXRB TJP2 AKAP1 HLA-B PES1 RPUSD2 NOP53
RPL36 MRPS28 MRPS14 THUMPD1 SNRPD1 CAVIN3 ACOT9 SRPRA PABPN1 NPM1 ASF1B RPL7 STAU1 MAP4K4 CRYZ SRSF7 KPNA2 GTPBP1 EIF2S3 AP2M1 TOP1 PTCD3 MRPS35 RBM27 UBAP2L
CDK1 PLRG1 NOC3L ATP5F1D EEF1E1 CAVIN1 RPL17 MTDH TFAM POLR3A RPS3 POLR2B EIF3C CDC5L MRPS12 PYCR3 RPS23 ZFP91 RFC1 RPL3 SNRPA1 HSDL2 EIF3D HKDC1 RBM14
TSLIG3C SND1 RPL4 TMOD3 HSD17B8 DECR1 TOE1 POLR2C RPS15A FLNA ZCCHC3 SFPQ FARS2 EFTUD2 PIK3CG POLR2I DDX55 POLR2A AKAP8 PUS1 PEG3 RPL37 SPATS2L HNRNPUL1 AIFM1
DRG1 API5 QKI PSPC1 POLR2E SGPL1 ESRP2 MTREX CPSF2 EEF1D ADD3 SF3B4 ABT1 TUBA4A MYL12B MRPS7 HADHB TOX4 SRSF9 RPS21 RARS1 KHSRP HMGB2 POP4 RALY
CELF1 SNRPA COPB2 HSPA8 FN1 RPL15 IGF2BP3 SSB HDLBP DDX27 FMR1 PRPF31 ASCC2 RPL27 HADHA TECR PGD PARP1 UBA52 NELFB RPS9 ZNF787 DPY30 MRPS9 RBM17
PRPF6 DDX17 MARK2 HNRNPF TCP1 MPO HNRNPR LARP4B HARS1 DDX54 RPL6 CDC42 RPA2 AIMP2 SF3A2 RPS10 RAMAC MPHOSPH10 YBX1 MRPS31 SNRPC IGF2BP1 RPL36A HNRNPLL HNRNPH3
FAR1 RFC5 TRA2A RBBP4 CSDE1 LRRC59 AQR C1QBP H1-5 KARS1 MRPL12 PPP1R10 PCBP3 RPS26 TIAL1 RPS29 ERI1 EIF3B H1-10 LSM14A DDX1 TSLIG2 NARS2 FIP1L1 SF3B2
USP10 MCM3 DHX9 DHX38 NOLC1 UBC EIF4B ME2 GTF2E1 NXF1 RPL8 TRA2B DDX6 RPL19 PBXIP1 RRP12 HNRNPDL RTRAF ASF1A ESF1 MRPS18B KIF2A CHLSN PHF5A SRP9
RPS17 ATIC DBR1 HNRNPU MRM3 GRSF1 SRBD1 HNRNPD HARS2 CELF2 GDF15 RPS13 TFPI TRMT61A STRAP RPL22 RPL38 EXOSC4 RRS1 FBL RSL1D1 TRIM56 PRPF4 TARDBP MRPL9
DAP3 RPS3A RASAL3 ARRB1 ATP5PB TFB2M XRCC5 CMAS NOC4L IK BYSL CWF19L1 MYH10 FAM120A EMG1 G3BP2 RBMX PRKCI MRPS16 SEC31B ATAD3A IMPDH2 NOP9 RPP38 RPL7A
LARS1 DDX3X AP2A1 HNRNPAB CPSF1 FGFBP1 EIF3I RPL18A HEXIM1 ISY1 GNL3 ZC3H4 RPLP1 SERBP1 MRM1 PEG10 ASPH EIF2S2 LARP1 NONO MTFMT HNRNPA3 EPB41 NUDT21 NOB1
MARCKS MCM5 NRF1 LUC7L ARHGEF2 PCBP2 CHCHD1 CCDC59 RBM3 MRPL48 POLD1 DDX50 UFL1 PNPLA6 HNF4A TIA1 DNAJC9 ILF2 DKC1 SNRNP200 KHDRBS1 HNRNPA1 SNRPB2 CNP SRSF4
SLIRP UTP14A EEF1G GTF2I FUBP1 LAMA5 EIF2S1 RPLP2 EIF4G1 BUD23 DDX47 HNRNPC RUVBL1 XRCC6 RPS11 NCAPD3 AP2B1 TSLIG3A H1-1 SREK1 HNRNPA2B1 CSTF2 EHHADH CCT5 PRPF3
LSM2 RTCB TPM3 TSN NME4 FUBP3 PRPF8 NARS1 RPA1 PLK1 NOP14 MRPL11 IQGAP1 RPS28 RPN1 LONP1 KCTD12 GFAP PRP4K XRN2 YBX3 NAA38 CNBP GPKOW FUS
SRRT LMNB1 RPL35A RPL29 ELAVL1 STRBP RPL23A CCAR1 SART1 C19orf53 YLPM1 RPL23 SRSF1 POLRMT IARS1 POLDIP3 TSLIG3B TUBB ACLY SF3B3 SRSF2 PIP4K2A LRPPRC DHX16 MATR3
SRP14 TRMT112 DDX56 CENPV RPL10 RPS4X DHX37 SNRPD3 EIF3L DHX15 TRMT6 YWHAQ RPL28 TMEM214 XAB2 RPS7 NSUN4 EXOSC6 MRPS23 RNMT RPL31 IFI16 MYBBP1A UPF1 GRWD1
MSI2 TAF15 ERH CCT8 GUF1 SSBP1 RPS12 CPSF6 THRAP3 RPL35 SRSF11 SUB1 PTBP3 EIF3G LSM1 EIF3E EML4 G3BP1 USP45 SLC25A3 DDRGK1 IGF2BP2 HNRNPH2 BCLAF1 BCAS2
SMU1 RPL18 USP7 PECR SYNCRIP EIF4H RPS27 H1-0 EIF3A RPL26L1 RPS8 MAP4 ARF6 USP39 NMT1 EPRS1 EXOSC5 HNRNPA0 ALYREF SNRPD2 CIRBP HNRNPUL2 BCKDK POLR3C SRSF6
CKAP4 EEF1B2 PABPC4 RBM12 MORF4L2 PATL1 PUF60 RPL32 GEMIN2 DAZAP1 CPT1A RPS6 RPS24 POLR2G LARP1B CCT2 RPS25 RPS4Y2 CDK2AP1 CSTF3 ZFR SLC3A2 EWSR1 SYNE1 RPL24
EIF3M TRIM28 UHRF1 SAFB LRRC47 WDR6 PRRC2C H4C6 IMP3 GAPDH GEMIN5 LUC7L3 DUS3L RPS15 SNRNP70 MYL6 PNO1 PRKDC DDOST PRMT1 ANXA2 TJP1 HSD17B4 U2SURP FXR1
CORO1C DDX21 PTBP1 TMEM109 RBM26 PTRH2 RPSA HNRNPK SLC1A3 AIMP1 SRSF3 RPS4Y1 CCT3 TRIM25 METTL16 SF1 POLR1G ZC3H15
